Organism: Homo sapiens
Source: DisGeNET, all sources
Class: Organ or Tissue Function

Score 0.3 or more (21):
- ADRA1A (adrenoceptor alpha 1A)
- AGT (angiotensinogen)
- CTNNB1 (catenin beta 1)
- GATA4 (GATA binding protein 4)
- SMAD2 (SMAD family member 2)
- SMAD3 (SMAD family member 3)
- NFE2L2 (NFE2 like bZIP transcription factor 2)
- NOS1 (nitric oxide synthase 1)
- NPPA (natriuretic peptide A)
- NPPB (natriuretic peptide B)
- OPA1 (OPA1 mitochondrial dynamin like GTPase)
- SLC9A1 (solute carrier family 9 member A1)
- TCF7L2 (transcription factor 7 like 2)
- TGFB1 (transforming growth factor beta 1)
- AXIN2 (axin 2)
- HAND2 (heart and neural crest derivatives expressed 2)
- ROCK2 (Rho associated coiled-coil containing protein kinase 2)
- MFN2 (mitofusin 2)
- DSTN (destrin, actin depolymerizing factor)
- FIS1 (fission, mitochondrial 1)
- TBX20 (T-box transcription factor 20)

Score 0.1 to 0.3 (3):
AGTR1, ACE, ACE2

Disease: Ventricular Remodeling
UMLS: C0600519
